Organism: Homo sapiens
Source: TFLink, small- and large-scale evidence (part 5 of 5)

Targets, continued:
ILF2, KIAA1586, CHRDL2, ZNF763, TM7SF2, WNT5B, QRICH1, ZBTB33, TACC3, MSI1, IGFBP6, PIGC, ZNF615, CUL3, TXNDC11, ACP6, GDI2, KANSL3, NCKAP5L, DAD1, KTI12, ANKRD13B, DCDC2C, SF3B4, DDX3X,
IZUMO1, PSEN2, TRIM8, TM4SF5, BCAS2, NUP214, ACVR1B, ACO2, NAA30, RNASEK, KCND1, CYP2A6, CRYZ, CLPX, FBXL5, SOX7, PGC, UBE3D, PPP2R3B, SAMD15, ATP5PD, ZNF358, PFKFB2, IGHD, ADAMTSL1,
HDLBP, CCZ1B, MTIF3, RUFY2, TRIM14, OR7E24, CFHR5, ZNF10, TPPP2, FNBP1L, PIK3C2A, ARVCF, MAP3K13, FAHD2A, ZSWIM4, SLC17A9, SEC16A, TSPAN12, KCNJ5-AS1, MAP7, CBX6, ELK1, FANCG, THOC3, SH2D5,
COQ2, TMEM43, FAM90A1, ADGRL3, CNOT10, DTX3L, ATAD5, FANCM, FZD4, UBA2, LRRC56, TNFRSF14, TBC1D14, KIF17, TRIM46, IGHD3-9, TOR1A, PRRC2C, HNF4G, SSPOP, CDK14, MPP1, SMPDL3B, PPP2R5C, PEPD,
NAGPA, RNF224, B4GAT1, MECP2, NR1D2, C10orf143, TAFA4, NFXL1, TNXB, EHD1, PDE3B, RPL31, CARS2, PEX10, SHROOM3, KLB, KNCN, PXDN, INS, BRWD1, XIRP2, TRBJ2-2P, ZNF700, PTCH1, RBM17,
TTC21B, GCKR, SNX12, ZNF672, MAP3K20, CLINT1, OGT, IGDCC4, SLC13A2, HINFP, KDM6B, SLC36A1, XKR5, OTUD7B, AMN, NLRX1, CA8, SNRPC, TAF7, GSR, KAZALD1, CAD, PDZD11, ACSL3, CLEC7A,
DCPH1, KPNA6, AIP, TM9SF3, XYLB, GABRA1, BCAP31, FOXM1, MED13, SLC7A9, INPPL1, KRT78, PSMB9, KIRREL2, RPS29, RAPGEF1, TDRD6, SCRN2, BTBD3, OIP5, LCN12, SWI5, CALD1, COL11A2, HLA-A,
NTF3, FGR, OSBPL11, TTLL8, BTF3, AHRR, TIMM10, GLYAT, ZNF230, CDC25C, RNF145, OBSCN-AS1, AMMECR1, FNDC10, CCDC169, HAVCR1, CD300C, RXFP4, SRBD1, CDC42SE2, DGAT1, THAP2, EEPD1, LGALS4, NVL,
MTX2, ZNF394, SH3RF2, SLC25A48, PQBP1, ZNF418, NMT1, SLC25A29, UBIAD1, DTL, CDKAL1, DENND6B, NEFM, EMC8, UBE2E3, RPF2, YTHDC1, GBGT1, ZNF337, STOM, YPEL1, CYP1B1, IFT27, AKR1C2, AFMID,
TENM4, MAPK14, SLC5A11, PEX19, SCRT2, CA1, KCNS3, PEX14, YJU2, HDHD5, WAPL, ZNHIT6, GGN, VWA5B1, AMT, LRRC32, FADS2, ZG16B, GLP1R, CSDC2, KDM1A, ZFP41, NUP54, PDZD8, SEC61A2,
PNLDC1, CLUH, IKZF4, ZC3H12D, ZKSCAN1, CIDEC, TRIM55, ICAM1, TNPO2, NUP210L, ZNF536, FAXDC2, MPV17, KCNK13, SLAMF9, SV2C, ZNF140, ELOVL2, TMEFF2, PCDHGA3, GRIPAP1, ARHGEF3, HEXA, WSB1, DPP8,
SYDE2, BPIFB4, RAB5A, CORO1C, HPDL, SLC35F2, ZNF248, TMED4, ZFHX3, MCAT, SEM1, TUBA1A, TIFA, C9orf40, NUCB2, PLIN5, DTX1, ZC2HC1B, UNC80, RYR1, NSMCE4A, PAH, PGAM1, STX16, EXO1,
GRIK5, CLDN3, MAN1A2, GMPR, COPS9, HNRNPC, VSIG4, LARP4, BBOF1, QRICH2, ZNG1A, KLHDC10, NMU, ZMYM3, GTF2H3, RBP1, ERICH6, ITGA1, RRM2, SERTM1, DOCK6, IQSEC2, SNAI1, RNASEK-C17orf49, GANAB,
MSRB3, TINF2, ZKSCAN3, GCHFR, SAP30L, YIPF7, CKLF, NAXE, GNAI3, ZNF860, FAM174A, SF3B3, REPIN1, FSIP2, NECAP2, BLMH, OAZ3, POLR2L, MRPL58, ST6GAL1, ARSJ, RPN2, GUCY1A1, UFD1, GCC1,
IFT46, KRTAP10-5, DBNL, AADAC, CLDN2, DDX25, WNT10A, TLR5, FAAP20, ACBD6, GABRA5, NUDT7, SP6, GDE1, IL23A, ZNF830, CENPP, PLOD1, WNT9A, CNGB1, TCEAL8, ARTN, RPS10-NUDT3, CDKL3, F8,
CRIPAK, ENOPH1, RORC, CKB, FBXL6, AUH, DPYSL3, CYP8B1, ZBTB10, CDC50B, AGBL1, TTC32, WDR25, C9orf85, RGL1, RPS6KB1, MCRIP1, MAP3K8, AMZ1, CEBPE, SLC9B2, PARP1, BMPER, GNLY, MED10,
ANAPC2, SPATA1, BRD3, TEKT4, TTR, CAMK2B, CNGA1, API5, RPL4, RPH3AL, TXNL4B, DNAH2, ARL10, GPR153, SLC9D1, MLH3, DENND1A, CPZ, EFNA2, SP110, MBNL3, THAP6, PHLDA1, ADORA3, MED29,
RPL10L, ZNF576, CHI3L1, FAM220A, ZNF816, RAVER2, TMEM115, GPR4, SDK1, KCNK5, SLC13A1, FUT3, SMIM13, PPY, MRPL27, RCOR1, PIAS3, DIPK1B, NKAIN1, EFHD1, TAB2, EMC7, FRS3, PRRT3, PPP1R3B,
PHOSPHO2, SRRM2, CDAN1, LMNB2, MIEF2, ELAC2, ASTL, RNF128, CLPSL1, PRSS23, NOSTRIN, ABCD3, CGN, KLHL2, ATP10B, IL23R, SRSF2, ADAP2, GSTM3, MNT, SMIM5, RBM44, STUM, NOC4L, TPMT,
TGFBR3, ADPRHL1, TBC1D31, SHANK2, SSTR2, ZNF446, CYP4F22, SETD2, APAF1, RPP21, SLC8A2, GTF3C2, DOCK2, BAMBI, ELOVL6, TMEM39A, PEX6, PLEKHG1, PITPNM1, CACNG2, TXNIP, NCAM2, DNAJA3, ZBTB8A, DDX11,
SLAIN1, WDR1, CDK3, CHORDC1, AKT1S1, ATP7B, PTPRH, HCFC1, EFNA3, DHRS13, MOS, TRIM6-TRIM34, SNRNP70, NFE2, RBFA, AK5, NCK2, SMIM43, DARS1, SH3BP5L, OAS1, LRSAM1, CHML, SFTA3, PRDM9,
RPL41, PROX2, N4BP3, MGA, VOPP1, FCHSD1, FUCA1, ZNF165, P2RX1, CTCF, PIGX, TUBA4B, CACNA1A, RPS3, WBP1L, KIAA1958, SOCS6, MPDU1, ZNF276, SCN5A, ENKD1, LIME1, CEP41, FAM218A, RASA1,
SZRD1, BET1L, GPR157, KRT10, GSS, ARID1B, CLCC1, GAREM2, STMN1, OAF, CXCL1, IZUMO4, POLR2H, LRRC10, PICALM, GULP1, SLC16A7, PCDHB9, DPY19L1, IFIT3, TPP1, PDE4A, SEC24B, SLC38A3, SLC24A3,
ZNF586, ITFG1, NR1I2, URB2, METTL14, THG1L, SNRPD3, DNAJC13, PRELID3B, TRDV2, IPO9, MYBL2, ACAP3, TRAPPC12, MAN2C1, HRK, CAMKK2, PLEKHA6, FCGRT, SIAH1, ANAPC10, NUCB1, FFAR4, SPIN4, PAFAH1B1,
NUMB, ME2, MVB12B, TBCA, FASTKD3, BCL2L2, NUDT4, ZFP28, FBF1, JPT1, ADSL, NLE1, CABP1, ZNF740, ASS1, VCF2, ARK2C, RPGRIP1, LRP5L, BPHL, MEIS1, FZR1, PSMA1, GBA2, GADD45B,
SEPTIN7, ZBED3, TCF24, ADGRL4, SEPTIN8, MSANTD1, SLC61A1, GBP4, XRN1, DSG3, C10orf67, MITF, CXXC1, SNURF, PERP, GRIN2B, TMX2, SLC9B1, TMEM121B, KCTD3, NFYA, CARD9, MAPK1, ASPHD2, ACSM5,
SIRPA, LEP, MS4A13, REXO4, DOHH, MAP3K10, TAFA5, CSK, FARS2, TSPAN17, MT1G, CHRNA7, ST6GALNAC5, GNGT2, AMPD3, ABHD11, ANKRD18B, SH3KBP1, SLC40A1, SLAMF7, SUSD5, TSPAN13, NTAN1, CCDC192, CISD1,
WDR6, FLT3, VPS37B, CCDC14, RGS5, MED20, KCNJ12, DDA1, BAP1, TASOR, ATOX1, RPL27A, CENPA, SEC14L4, UBE2R2, AGTRAP, STC2, FGD4, ADRM1, ZNF398, KLRG1, ABCB1, LIN37, WRNIP1, SYNE2,
F5, GFM2, RAC1, NDRG2, FGF21, SCARF1, TRGV2, BLOC1S5-TXNDC5, PLA1A, F11R, ZNF484, LRP4, ZC3H11A, SF3A2, TMEM120A, RASL11A, CRPPA, BFAR, BTG3, FUT8, TXNDC5, ST3GAL6, UQCRQ, ZNF282, ATP6V1B1,
SLC4A3, CDK5, MRPS9, ZNF669, MALL, DLC1, ALG8, ASTN2, FOXA3, NLRP7, ZNF77, TMED8, SHD, TBX1, BCL7C, LHPP, RAB40C, NCK1, RPL6, NUFIP2, ALDOB, CHMP1A, LGMN, IP6K2, FGF11,
APOBEC3H, TOP1, NLGN2, SLC15A3, SPATS1, CBY1, USP11, TUBB2A, NOTCH4, ANKRD36, C3orf38, ZNF585A, SOX30, LFNG, TESK1, PDCD1LG2, FANCC, SDHAF3, PIBF1, MGLL, DAGLA, UTP6, CEBPZOS, RFX5, MDS2,
GPSM2, ACP3, ZBED5, KLHDC2, TRIM13, RTKN2, AP1S2, HMGN5, MYO15A, ARHGAP32, CENPM, HSD17B4, IRF2BP2, CD163L1, PAX6, C12orf57, PARL, HMGN3, HMX3, MRPL22, PSMA7, HPS1, DHX58, MFHAS1, LLPH,
RANBP1, MIA2, FAM199X, DTD1, PROSER3, ALS2, CBX3, ZNF627, BTN3A2, VTI1B, MORN4, PTER, STAR, TRAJ35, GAS2L3, SLC31A1, CABYR, INTS9, MYCN, DLG4, ABHD8, MGAT5, C2CD2L, AREG, C17orf107,
CCDC12, KRT222, MIEF1, TLCD4-RWDD3, FAM168B, RASGEF1B, IL13, ANP32E, NAV2, TRAF3, NKAP, TALDO1, SSX2IP, TRAPPC10, MED14, ZCWPW1, SEC14L5, FBXL4, EEF1AKMT2, TGIF2-RAB5IF, CTF1, KLHL7, HSPB2, SLC22A15, IFT52,
TMED5, OTUD5, SCFD2, XKR8, ALDH1L1, SMAD2, VILL, CRISPLD1, CPE, MILR1, SAXO6, SF3A1, CRK, PNRC1, TMEM102, ZBTB21, CDK19, ZNF335, ZBTB40, TRAPPC14, BRD4, ACY1, TEX101, PPP1R13B, ASTN1,
MED17, SPTLC3, MIER2, MAK, MMP23B, NINJ2, URB1, MPV17L2, EZH1, PXT1, LGALS3BP, GLIPR1, SVIL, COPB1, GLTP, KHNYN, DALRD3, SLC6A18, LIMA1, WDR5B, AASS, MFSD6L, TAF10, SRPK3, KIF7,
MMP28, KRT36, TBC1D10A, FZD1, MB21D2, SUMO2, PYGM, SNIP1, VPS35, PRKACB, SIK3, TNS3, ALDH7A1, HDAC11, PLEKHM2, CLHC1, TTLL12, MPP2, LINGO1, MBD3, RHOBTB2, APOE, CORO6, HSPB9, C8orf58,
EFCAB14, VDR, RPS10, PIP4K2C, PRPSAP1, CEP170, KCTD17, SULT6B1, LOXL2, GPHN, POLR3GL, BTBD2, CRNKL1, CHD7, FASTKD4, LARGE1, UGT1A9, SLC35D4, FGD5, PITPNA, FBXW8, DCTN3, AKAP5, ZDHHC13, CENPB,
ANKRD33, RPS4X, PFDN5, DLGAP5, H2BC15, GIMAP7, STK11IP, SH3BP2, GSG1, SLC9A7, SERPINA12, WIPI2, ARHGEF2, FFAR1, EPCAM, MRPL16, KRT6C, DCUN1D1, PRR23B, SRPRB, ZNHIT2, IL7, BMP4, ACTG1, CDC16,
HSPA14, NSDHL, MAGEB17, ZNF367, IRF7, MT1E, TRBV13, PRAG1, TAF8, RTL8C, HHEX, NDUFA13, LYPLA2, SPATA6L, CCSER2, CD164L2, TXNDC9, MROH5, VPS36, DR1, SPA17, MGAT1, VMP1, ATP8B2, SAA4,
ANKRD52, FAM229A, RABGEF1, NEGR1, TSPYL5, ME1, ARMH2, DYNLT2, GALK1, LY6K, TASP1, CYP2F1, ATXN2L, ZNF281, TNFAIP3, KIF16B, CDHR3, C19orf12, PPIP5K2, PDPR, PRP4K, GATA5, CA7, ZNF14, C3orf62,
TBC1D8, PXN, TMEM150C, CENPL, ELP3, SHLD2, SEC11A, MRPS28, FZD6, NT5DC2, SYK, TLR6, CNKSR2, HOXA11, PACSIN1, GNA12, PKNOX2, ZNF823, PILRA, DNAAF10, STX12, HMGCLL1, SRI, PRKAR1A, E2F1,
NHSL3, ENTPD4, VPS37D, ITGB2, SLC12A1, TEAD4, PDE8A, PPP1R7, INPP4A, SLC7A8, ORC5, ARL4D, DSE, NOS1, ZNF143, ATN1, CIMAP1B, DCBLD2, EHMT1, EXT2, PLD5, FA2H, PDZK1IP1, CYBB, KATNAL2,
IFT70B, TCF25, KANK4, CERS4, FRA10AC1, TRIM71, ABHD18, DYNLRB1, PAICS, RPS27A, SLC35E2B, ENDOG, NCAPD3, SYT6, ADGRA1, NAA60, PNPLA6, CXCL8, KIF26A, ICAM3, SLC16A14, DMRTA1, KBTBD8, MAP3K7, MRPS12,
MELTF, FTCDNL1, POLR2K, ZNF891, NDRG3, ZFYVE27, UBC, TXLNA, MBLAC2, EVA1B, ZNF148, TLE3, ZNF583, CNNM3, MLLT3, CHAD, ADGRV1, ALG1L2, TES, CBFA2T2, LRRC3B, LHX6, PITPNM2, EHBP1, PPCDC,
INO80B, VAMP1, FECH, STK17A, PUM1, SLC25A19, ANTKMT, HMOX1, CYB5R1, PNMA8B, BMPR1B, MSANTD4, DHX8, PADI6, ANKMY2, DEFB135, OTP, STAMBP, OSBP2, LYZL2, MAPKBP1, SLC6A12, IL1R2, TSLIG3B, RFPL2,
MAP3K9, NXPH2, SEMA3G, IER5, NFRKB, STX11, MYO18A, SLC36A4, NCBP1, MYCBP, MATN3, ERLN, YAE1, POLR1H, PLS1, RNF139, ZNF772, CRB3, DENND10, MTLN, IGFBP3, SLC4A7, TRMT11, ABHD1, ART4,
VSX1, STRN4, LHB, C18orf63, CDK2AP2, RELB, RAD51AP1, UBE2E1, RALGAPB, COMMD6, MACC1, HSPA2, MTOR, LRRC42, TLR1, LYSMD3, NBL1, FKBP15, PPCS, HMGB2, C22orf23, C20orf173, TBC1D24, CTSG, CORO7,
PTPN5, PPARGC1A, ADGRG3, SEMA5B, ZNF454, PROKR1, NRP2, H2AC25, WARS1, MLNR, CPQ, HSF1, ZNF598, MARCHF9, SMIM11, NPTN, ALG3, FOXP2, IGFBP7, KCNJ3, ZSWIM3, DLEC1, CFAP298, BST1, ST20,
MTUS2, ENPP7, CTDSP2, PDE4B, NET1, TAF1, P2RX7, NOL4, SULT1A2, ERG28, PAOX, SLC2A4, AACS, IQCC, KCNQ2, VWA8, PDLIM2, IGHG3, CREB3L1, NKX3-1, DISP3, CCN2, MAGIX, LTO1, DNAJC28,
ZC3H4, RABIF, CCNI2, DRC3, RAB31, UEVLD, CDC42EP2, AIG1, PPIB, MTCH1, KIF26B, TGS1, FGFR1, PLEKHA3, EXO5, HYDIN, ZNF721, HOXA1, DGAT2, CD36, RBL2, GNB2, RBIS, MNMIP1, CD84,
APH1A, PHACTR2, THRB, SLC66A3, FOXA2, SEMA6D, DBF4, PROCR, SFT2D2, MYC, EPB41L2, TMEM144, GPCPD1, ANGPT1, MANBA, CORO1B, FGL1, TIGD1, PPP1R27, USP46, PTEN, STARD10, INHBC, ALG14, NPM3,
ITGB4, LRIT1, OAZ2, MYPOP, SLC14A2, CYFIP2, EIF2S2, DGKZ, AGTPBP1, SLC35G1, GDF15, TM6SF2, RNF135, GTF2H2C, SMIM12, B4GALT5, RCC1L, SERPINI1, NXPH1, THYN1, DLX2, TTC19, ZBTB32, TMEM134, PSTK,
VDAC1, AK1, DDX17, ARL13A, IDNK, MLF2, RIMOC1, GAS2, GFI1, KCTD10, ANPEP, ZNF704, CPED1, WBP4, HIPK1, GAPT, DGCR2, PLEKHM1, MOB3C, TMEM70, RASSF5, SIRT6, CCDC117, LILRB1, TYMS,
CHD1L, SAP130, STYX, BAIAP2, HLF, ARMC2, BBX, RDH5, ZNF321P, CHMP1B, METTL16, CDH3, RPRD2, EXT1, MMP14, GPR68, OPLAH, IL11RA, CEP135, ANAPC1, SLC49A3, OCSTAMP, TXNDC15, ANKRD30BL, MED9,
CALCB, SLC38A12, KLHL3, EXOC8, ETFDH, RTN4IP1, LEPROTL1, UBE2G1, IWS1, ZNF641, AOAH, TGFB1I1, SGO1, BPNT2, DCP1B, TMEM63C, TRIT1, COQ3, MYLK4, ZBTB47, HSF4, NTM, TBC1D22B, PER3, TTBK2,
GAL3ST2, MATK, EPHA1, PPP4C, ZNF629, MCUR1, SMU1, TMA16, OTX1, LEMD3, DNM1, PRRC1, MAPK4, CRY1, IL5, SMOC1, GM2A, VPS26C, MAP1LC3A, CEP55, NLRC5, MFSD8, HEBP1, SAMD8, AQR,
SLCO2B1, GREB1L, P3H3, SLC2A11, AMOTL2, GOLGA8B, MTAP, TSPAN5, BCL2L11, SLFN12, H2BK1, SMIM8, DACT1, ZNF345, AKR1A1, CATSPERB, CHST13, LAMC1, CTPS1, KMT2B, ABCB9, CAPN3, POTEC, C22orf42, SDF2L1,
HNRNPK, MMAB, PRDM15, NLGN4X, HSP90B1, ANKRD65, CARHSP1, C2, TRIM32, SYN1, KPTN, FBXL15, OVCH1, SCN4B, SH2D3A, RNF8, GRK5, DDX18, KLHL21, MIS18BP1, MAPK13, TMEM53, HNRNPA2B1, CYP1A2, TADA1,
KCNQ3, NFU1, SLC2A4RG, CCDC34, ZNF318, RBPJL, FBXO17, HACD4, TNFAIP2, MT1M, RAB1A, ST13, SMARCA1, ACADM, GEMIN6, HMBS, MTRNR2L1, DND1, EMC10, PLCG2, FBLIM1, C16orf86, RPUSD2, COMMD9, GSX2,
FEM1C, VIPR1, ZNF311, CCNB3, ACTL9, MVD, RHBG, IVL, FAM187A, SLC34A3, DLG2, TTI2, C19orf44, KLHL42, QSER1, CALHM2, IGF2BP3, MAP2K2, PTCD3, S100A5, TSHR, SMTN, TMEM256, AKAP10, ABHD14B,
CLNK, CDX1, LZTR1, ANKRD13A, AP5B1, RARS2, ZNF365, ZEB1, LCA5, RPL19, NT5C3B, CPSF7, OTULINL, MORF4L2, TSPO2, IRAK1, TMEM181, KRAS, STK4, UMPS, GALC, KCNE4, GET1, TMCO1, FOXI2,
METAP1, TMEM41B, IL17D, COL20A1, TRIM22, PKD1L1, TEX29, ZNF195, PLEKHG4, PCDH10, UXT, RAMP2, ASIC1, SPRY4, ACSL4, WDR5, CHADL, MAPK6, AKAIN1, PROZ, MYBPC2, DAW1, CHPT1, GALNT16, ARPC1A,
TRAF1, SHQ1, VGLL3, SYNJ2BP, PSMF1, KIAA1755, MATN1, ABITRAM, ZSCAN21, GATAD2A, CENATAC, ISY1, PPP2R5E, LYSMD1, ARHGAP24, RPLP2, NUBPL, RNMT, STARD3NL, PFN2, KYAT3, NT5C2, TUBD1, SERPINE1, GAS7,
CLDN1, TRPM1, ZNF385A, ROBO4, PRIM1, NPHP4, DOCK8-AS1, LYPLA1, NIBAN1, ZNF436, ERC2, DOK7, GINS4, KCNH6, TSNAXIP1, CNTLN, TCP11L2, KLF2, TFAP2C, LRRC23, SSH1, STAT6, AP2M1, TMEM45A, FBXO34,
ADGRB1, CYTH3, PHF23, UROD, MRPL52, ZNF334, SLC5A3, NOTUM, HIGD2A, RPL18, NTRK1, RASGEF1C, RILPL2, STRN, PCNA, MON1A, HEXD, LNX2, FSTL3, NUDT18, STPG1, SLIRP, PYY, CHST1, MAN2A2,
THOC2, RPL37A, ANKRD54, RTF1, DDX60L, INKA2, N4BP2L1, PCIF1, GNG2, LRRFIP1, EBF4, UBXN8, TAS1R3, TMC6, PARD3, SYAP1, ARHGAP27, LRRC61, MRPL21, IL12A, GPR183, ZNF395, IGF2BP1, CBX2, EML6,
CCDC6, SETBP1, RNF125, SLC35F3, HSP90AB1, RGL3, PPP5D1P, WIZ, NEU3, NUP58, RPLP0, PIP4K2A, ZNF695, HSD11B1L, CFAP20DC, SREK1, TSGA10, GPAT3, CCN6, TRIM47, CD44, DIPK2A, SRP54, MTHFD2, RUNX1T1,
FRK, GRIA4, HDHD3, MAPDA, RIMS4, ARHGAP12, PHYHIPL, CPN1, FOCAD, HDAC2, SEMA3D, IL17RA, RGMB, APPL1, RANBP9, MSL1, DNAJC19, LINC02898, NR2F2, RIBC2, CHTF18, EMSY, ZNRF3, FASTKD1, DRC10,
ZNF550, ATP5ME, CA11, SPO11, PRSS21, MFAP5, WDR88, CLEC14A, P2RY14, IFRD2, SNX8, RNF7, BAHCC1, DYNC2I2, RNF149, LDAH, PAPPA2, ZNF101, PIGU, APOL3, NEO1, AFG1L, COL8A1, CTNND1, PUM3,
SPMIP10, VEZF1, ATP6V0E1, HECA, C9orf72, ROCK1, ZNF185, KPNB1, COMMD8, MYOCOS, MS4A6A, NEK11, CRACR2A, MMP15, RPL35, CPAP, CALHM6, ARL5C, SEC14L1, MON2, FAM13A, SDAD1, CCDC107, ATP6V0A1, CCDC127,
BZW1, EPS8L3, ANKZF1, FDXACB1, SCIMP, GLP2R, CHKB-CPT1B, PAQR7, TLX3, TRPM5, PRKCB, NECAB2, TIGAR, KCNJ2, MAFA, TSEN34, AGER, LRRC37A3, ZNF221, SPINK5, CHD2, NEK9, CAMKK1, CCT4, NXT1,
IFNAR2, JAG1, FAM13B, HOXB3, SLITRK2, RUBCNL, EDA, CD14, CAPZA2, MTMR12, TCAF1, LYRM9, POLR2M, OOSP4A, RAPGEF5, ADHFE1, ENPP2, SINHCAF, TKFC, LTB4R2, CMBL, CENPW, KCNA4, PIGF, NHERF1,
AP1B1, MZT2A, NEK1, CD93, LONP2, GDF7, UBE2O, SNX16, PRKAG1, ATP5PB, SOWAHD, NFYC, PITHD1, PROK1, RPL35A, BBLN, MUC3A, TRIM36, ZCCHC10, EIF1AY, NIBAN3, S100PBP, TRPA1, PIAS4, CDC25B,
CIMIP2C, EDNRB, TMEM170A, SPAG4, PDXK, RNF114, IL12RB1, FCF1, NDC1, GPIHBP1, ASZ1, INHA, COPE, NTMT1, CLIC6, EPHA2, CXorf38, TNS2, SLC17A4, ANAPC7, RESF1, FBXO27, MDH1B, HTD2, GPRC5C,
STAU1, HSPH1, ERH, MRO, ERLIN2, IRF3, ZFAND1, PTPN14, APEX1, HSPA12A, BNC2, VDAC3, TMEM218, TP53I11, RRS1, CCNO, IL4I1, POT1, HUWE1, UBE2L3, RBPMS2, STXBP5, HEXB, CXCL12, POLR1G,
ZNF776, TRAPPC11, STOML1, GNL3L, VWDE, SCAPER, EHD2, ZBTB35, COPZ2, TCF20, NARS2, PPM1B, CHURC1, PCBP2, SEZ6L, TAF9, DUSP4, ESRRA, ERI3, R3HDML, GTPBP3, SPMIP8, TPRA1, HPD, GLOD4,
PRKCD, ASCC2, AVPR2, E2F5, RBBP6, EFNB3, IMPA1, CORO1A, PSMG3, PSD4, MSN, POLL, LRRC37B, COPA, LRP3, ATG3, SPCS1, BDNF, FRS2, KCNS2, RHOA, ZNF558, UBB, DLGAP3, BOP1,
VPS33A, NOSIP, NUBP2, FAM107B, SOX13, PDK3, HNF1A, CHMP4A, EPHB4, RSPRY1, PSIP1, BHMT2, OSBPL7, C20orf203, TOX4, EEF1AKMT4, RRP1, ACSM3, ZNF3, TRIP11, NICN1, ADGRD1, FKBP14, DNAJC18, SLC9A8,
AKT3, SPAG7, GPC2, RTEL1, SCARA5, CACYBP, CYP2S1, TM9SF4, SMARCD2, GJC1, FBXL19, PNPLA1, ACSM6, MTHFSD, EFNB2, NMRK1, GRAMD2A, LIN7A, NDUFAF8, PDK2, ARL1, ARID4A, VNN2, UBASH3A, NUP160,
IGF1R, SPRY2, TPM4, BOD1, ABCA2, NIPAL4, CD302, UGT2B11, SNRPG, ABHD14A, EPRS1, ZNF391, VAPA, TNFRSF4, ST8SIA5, BRME1, NUDCD2, BRMS1L, TSNAX-DISC1, XPC, USP9X, SYT7, CTTN, RPP30, RUNDC3A,
VASP, MLXIP, CD226, DDIT4, TMTC3, TRIM25, KANTR, WDR19, TMEM179B, FABP5, ARHGEF12, NANOS1, KCNC3, SLC7A2, ELOA2, EVX1, KIAA0753, NAA50, PGM2, PGBD1, ZDHHC9, MIX23, APOC4, FAM53A, SP4,
ROS1, FBXO33, BEAN1, NSUN4, MAD2L1, ZNF284, VSNL1, RIPK3, LCN10, MBD2, TRBV7-2, MTSS2, HIGD1A, PRNT, RIPK2, ALDH2, SGK2, SDS, EPS8, HECW1, PTPRG, THSD7B, MED23, PAQR8, RNF10,
RNF157, RBM15, NRSN2, FES, CAMK2N1, GMPPA, GPR26, KEL, PPP1R3F, ETHE1, DLX6, FAR1, FLACC1, ADCK5, CARS1, PRSS2, PKIG, SLC10A7, BNIP2, OSTM1, ZCCHC17, LRP5, TNFSF14, ZNF605, IRF5,
DLX1, YBX2, NUP42, DEPTOR, LTA, AVPR1B, BMPR2, ZNF286A, CEP85L, SMNDC1, PTPRO, RP1, PDIA6, FOXO6, TFAP2A, NIN, HIVEP3, ST6GALNAC4, RANBP2, ZCRB1, TTF1, TMX4, ALKBH1, CD244, DNAJC9,
DCUN1D4, CIPC, M1AP, FAM120AOS, INTS10, DNAH6, VAT1, CCNF, SKIC3, HOXA10, PM20D2, KRABD3, EPB41L1, KYNU, AVPR1A, ATPAF2, CIP2A, IKZF2, C1orf52, LITAF, ARHGAP31, ADCYAP1, PRR36, WASL, PRELID2,
SPTSSA, SRSF1, ZNF773, TEX14, SRGN, FAM47E, GNAT2, RBPJ, ATAD3B, GRAMD2B, TANGO2, BRF1, MIA3, ALDH1A1, NATD1, CCM2, HDC, SLC25A28, RNF180, SSRP1, GPATCH11, LAMB1, NEK3, NADK2, MSRA,
TUBA1C, ERCC8, CCL16, PRKCH, SUGP2, PNN, VPS11, SIGLEC9, NIPAL2, INTS5, DNAI4, CROCC2, UCP2, ARHGAP18, RENBP, C9, OSTC, PRLHR, LINC02881, LARP1, PRCD, SYT2, ZFP3, LRRC46, WHR1,
LPIN1, EPHX1, ADK, NUP43, TTC6, TLR3, ELOB, NUAK2, ACAT2, MASP2, SIGLEC14, CASTOR1, FOXP3, CACTIN, XYLT1, ZNF324, ARHGEF9, HOXC9, NUP93, RPS2, TMEM232, TRIM45, RUNX1, ZNF846, VSIR,
HOXD8, SHB, CTDSPL2, NDE1, ATG13, DEPDC1B, MT-ND6, MED30, SURF1, EMP1, ACAD9, FLT4, MYH14, IDH1, C1QBP, KLRD1, PLXNB3, CNST, SYTL3, ZNF182, MRPL39, NAP1L3, HYAL3, UBTD1, LOC730098,
PSG9, MEAF6, ELK3, NTHL1, ANO9, SERPINB6, SLC35E1, MB, GOLPH3L, DYNLRB2, INSIG1, SESTD1, SKAP2, ZNF468, BAG5, PACS2, ZC3H18, CFAP144, AGPAT5, ELMO2, FANK1, CDKN2AIP, GNB3, RPS19BP1, CFAP210,
TTLL6, LRP6, CEP72, SLC25A32, SLC25A16, TCF7, DLST, MTHFS, ANKHD1-EIF4EBP3, AGMO, RPUSD4, CPXCR1, PRRC2A, LYPD6, PCSK5, TRMT1L, GLYATL1, DCTN6, KIAA2012, HOMER2, GNAI1, NTRK3, FAM47C, ODR4, ASPH,
ZFHX2, KCNN1, ARMC8, UBR2, ERAP2, PEX5, CCT6B, KCNH7, MASTL, IFIT2, OMA1, RGR, SLC67A1, RRM1, STAC, TRIM40, DDAH1, PML, FYRD1, TPI1, SH3TC1, SLC35C1, OSBPL2, KAT5, P2RX6,
TERT, PHKB, RIMBP2, LLGL1, HRC, VRK1, HASPIN, WDR17, MPRIP, DBT, COX5A, UVRAG, ATG14, CYP2W1, SPATC1L, LRRC34, ZBTB25, KRTAP2-3, NPAS2, MYL6, CDT1, GORASP2, KCTD13, TCF19, CMTR2,
TSPAN7, SLC51B, TPO, GASK1A, ATP2C1, NDUFAB1, PRKCE, ZNF837, RALBP1, MRPL44, KIAA0930, ZFYVE1, EAF1, LYSMD2, SETX, ATAD2, EVC, BCL9, SRC, RETNLB, POC1B-GALNT4, ISLR2, ITGA2B, QTGAL, FBXO9,
ZNF665, BTRC, CKM, SLC22A4, NKX6-1, FAM50B, CC2D2B, ZBTB7B, COX15, GALNT10, AUP1, ZNF227, RFC4, TRUB2, RABAC1, XRCC5, OR51F2, NUDT16L1, MZT2B, MYO19, FAM120B, MAP7D1, SEMA4C, GTPBP10, NOA1,
NLRP12, SLC35F5, LY9, LMTK2, SNX22, EMC6, SLC2A2, TFF1, SENP5, PSMC5, ILRUN, VNN3P, CBX8, SPATS2, DOLK, PIK3IP1, CNOT8, METAP1D, SFXN5, BBS12, SLC41A1, DNAJC16, CPNE6, SRP9, SLC45A3,
TMEM126B, MRFAP1L1, CCL22, PCDH17, KLF16, COL26A1, TRBJ2-4, WDR82, TNNI2, PFKFB1, CMC4, REXO5, CD4, ANO2, ADAM8, KCNH5, ERGIC1, ASPDH, WDFY4, TRAPPC13, MADD, SCGB3A1, MED26, IFT54, MPHOSPH6,
C19orf25, MTDH, BET1, RBM47, STUB1, SMC1A, TIRAP, CDC40, HTR4, ZNF34, HOXC4, RETN, HSPB6, STK10, DPP6, CHRM5, PNPO, TRAPPC2L, MRPL9, PHF11, DNAH8, RNASE7, NUDT14, BTN3A1, C6orf132,
NACC2, UAP1L1, FHOD3, MTMR3, CAPN15, PPP1CC, POLR2C, GHR, PRDM2, PAPLN, ZNF511-PRAP1, GPX1, FAAH2, RHNO1, TUBB6, LYPD3, ZNF606, RDX, SH3BGRL3, WDR38, CHMP6, ZXDC, WDR83, PHF2, RIC8A,
METTL13, BHMT, PPM1G, MAP1S, TXLNG, BMS1, KCTD1, METTL8, PIP5K1B, USP13, KCNK4, SELENON, MAPK3, VMO1, SMG1, RNF17, PELI3, EXOSC7, FGF3, PRMT9, NRDE2, CHKB, HHATL, MAMDC4, PLCXD2,
UQCRB, GPR19, PGS1, ATAD3A, EIF4EBP2, AKIRIN2, EI24, NGLY1, ZNF551, LBH, IAH1, SMPD2, RSL1D1, GNAL, SMAP1, ZDHHC12, PGBD2, MYH10, SFXN1, MAP3K6, LLGL2, GLDC, SRCAP, CEP78, TCF7L2,
PPAT, ABTB3, MISP3, IPCEF1, BCL6, NKD1, COPS2, HOXC5, ZNF600, FAM168A, APOBEC3G, C1R, HDAC7, ANP32B, RPL36, TMEM223, SMG5, DNAAF6, PARD6A, PREB, DIAPH2, CUL9, SFXN4, MAP1LC3B2, CLMN,
ERRFI1, ORC1, CFAP65, UTP14A, FAM204A, RAI14, STARD13, PITX1, AKNAD1, PCCB, DBN1, SNTG2, DPM1, CCND2, COBLL1, KIF5C, NR1D1, IFT57, ZNF561, EIF1AX, ZNF585B, IGSF9, ERO1A, CGRRF1, SP140,
NRL, A1BG, TBL1XR1, NCKAP1L, CCNL2, KLHL23, KLHL8, ZZEF1, CYP3A43, COG7, IFT88, APLN, CHCHD5, MARS1, ZMYM1, MSI2, ASCL5, RPS6, ADM5, TOR1AIP1, AQP6, OSCP1, SHISA5, SRSF6, UQCRC2,
TIMM8B, SOAT1, SACK1G, SHH, RASL12, VAV2, AGAP1, DENR, CKLF-CMTM1, SCD, GOLGA7B, NUP153, PDS5B, CCL24, ACSL1, ITGB1BP1, ZNF331, BRD10, ZCCHC24, ZNF625, PRPF4, CDCA7L, GADD45GIP1, ZBED4, WNT2B,
TBKBP1, HELQ, SAPCD2, FOLH1, OTUD6B, HLA-DOA, FAM171A2, LIN9, EBP, LGALS9, COXFA4L2, CDH2, SPNS2, SLC34A2, PBX3, NXPH3, NEURL3, ASAP1, DENND5A, MSMB, RTL8A, LTN1, MSMP, PHTF2, ZBTB42,
NRBF2, DCTN5, SDK2, MED18, SPRED2, BLTP3B, TENT2, PYM1, KLHDC4, CHN1, PLK5, SYNJ1, TEF, TAT, ANXA4, LEPROT, BMP10, CCDC184, PDIA2, RC3H2, HNRNPH1, C14orf180, IQCK, C15orf40, LCE4A,
EXOC2, TCTA, GPR33, CMTM3, CCDC110, TMIGD3, RIN2, CUL2, QRFPR, MFNG, ARHGEF33, CCDC170, COPZ1, IGLV3-9, STRIP2, HEATR4, IBA57, EID3, FBXO24, TUBGCP2, CDC34, GLIS3, SLC17A8, THUMPD3, PLD3,
ATF7IP, ABCB11, C3orf86P, WIPF2, CTNS, LSM14A, LARP7, ASCC1, ZNRF2, TMEM185B, ZNF879, ERP29, CBR4, DYNLT5, KIFC3, KCNIP4, STRA8, TBC1D2, PTGR2, RFX4, APLF, GHITM, HID1, ACACB, MOSPD2,
ELL3, AGT, PPP1CB, ARHGAP26, FANCA, CKMT2, KLHL10, TTC29, TRA2B, SPATA6, ZSCAN12, ELOVL7, PRRG2, MOB4, ISM2, ADCK2, FAM131B, PRSS27, EPS8L1, TEX38, PEX26, SRCIN1, USP5, KLF13, ERICH3,
SPG7, CCL3, ENHO, RNF168, DNTTIP1, ASAP2, SQOR, ZNF599, THEM6, TBC1D23, MSANTD3, DEFB124, PRPF40B, RNF182, FRRS1, FAM9C, PLBD2, RPLP1, SLC26A8, RPL3L, DOCK5, ODC1, ZNF652, PINX1, KIAA1614,
ABT1, ENTPD1, IL34, LARP6, SF3B5, C4BPB, CWC15, UBE2D2, SELENOT, CCNY, EID2, DRAM2, FABP3, DHX40, RPUSD1, FOXN3, ZNF234, ERMP1, PPP1R3D, NEDD4, LETMD1, ZNF8, CTSB, GLRX3, EPSTI1,
NUP88, PSD, STARD5, NUDCD1, APOO, TBCD, GRM8, DMAC2, MSL2, HAND2, FMNL2, TMEM132E, SHMT2, NAB1, TARDBP, HNRNPD, ZNF354A, TYMP, XPNPEP1, TM4SF1, CD83, MN1, DNAJC11, AHDC1, MTNAP1,
JAML, TEAD2, NDUFA12, LRIT3, PNISR, MEN1, FANCL, MAG, ADAMTS3, TACSTD2, PEX39, TRMT44, RXRB, H1-5, NRF1, TTLL11, HELB, TAF1C, GLG1, SCNN1G, DNAI1, CLPTM1, PRKCZ, RTTN, MANEAL,
IPO8, SMURF2, UBE2B, ITSN1, RFX1, RBAK, HSD17B6, BCL9L, KIAA1549L, NCOR1, MAD2L1BP, STAG1, ACVR2B, TET2, C1QL3, LRRC8C, ADH5, NUMBL, OLFML2A, TPST2, PTCHD4, ELF4, NF1, RIN1, ACTR2,
UFL1, NIPSNAP2, RBM12B, RASSF7, CYP51A1, CCDC7, SLA, POLR1F, VAV1, SASH1, HEXIM2, TLR10, GPR21, TPK1, HNRNPA1, PCK2, SPOCD1, VPS37C, LPCAT3, NPTX1, USP15, ACTRT3, WDR77, IRX6, RABGGTB,
ENTPD7, ATRX, RHEBL1, PLEKHG2, ING3, SPACA5, WDR45B, ZNF710, DOCK3, PROK2, CYP3A4, PGAP6, EIF4E, CYP11B2, KLC1, PRADC1, DGLUCY, DNM1L, SIVA1, EMC2, AQP4, RERE, HIP1R, ING2, CDADC1,
SMPDL3A, PRPF40A, PHF21A, FBXO8, BEND3, ZDHHC22, RIMS3, ATXN1, ZNF514, KLHL28, RB1, PPP1R1B, PTMS, TRPC3, PTBP1, SIX2, GSN, JOSD2, SPEF2, SPTBN2, RYBP, UTY, EN1, SHISAL2B, RAB25,
TMPRSS5, RNF31, JADE1, RAN, CFHR1, PRICKLE3, SMCHD1, ZNF699, ACHE, TMEM135, N4BP1, TBC1D4, RCCD1, MRPS26, BCAS1, SWSAP1, EPHA6, CYP2C18, ZFYVE28, ROPN1L, GTF3A, POLD3, KIAA0319L, PSMB6, MTIF2,
RUSC1, POLG, NALCN, SORBS3, EMILIN1, HOXA4, ARL16, PAXIP1, NSMCE3, FKBP2, ZNF260, PTPRR, NBPF11, DYNC1I1, P2RY11, TGIF1, CCDC86, CHCHD10, MED8, SRXN1, GPX4, SHISAL2A, TEX22, BACE1, CCDC191,
TRIM69, MYEOV, SAMD4A, GNB4, EEA1, KANSL1L, FLJ20019, VMA22, GAR1, CDKN2A, FIGNL2, CCDC148, MC5R, THBS1, GGH, SRPRA, UBE2V2, STARD3, DDHD2, VANGL2, PALS2, VSTM5, CSRNP2

Transcription factor: RXRA (retinoid X receptor alpha)
